DACH2 (dachshund family transcription factor 2)
Homo sapiens, RegNetwork

Targets (1):
- KAT2B (lysine acetyltransferase 2B)
